Organism: Schizosaccharomyces pombe
Source: Gene Ontology annotations
Aspect: molecular function
Evidence codes: IBA biological aspect of ancestor

Genes annotated directly (1):
- tgd1: enables, IBA

GO term: dTDP-glucose 4,6-dehydratase activity
Catalysis of the reaction: dTDP-glucose = dTDP-4-dehydro-6-deoxy-alpha-D-glucose + H2O.
Identifier: GO:0008460
Parent terms: is a hydro-lyase activity
